Cell type: Luminal cell, Bladder, Bladder Cancer
Species: Homo sapiens
Database: CellMarker 2.0
Cell Ontology: CL:0002235
Papers: Identification of glycogene-type and validation of ST3GAL58 as a biomarker predicts clinical outcome and cancer cell invasion in urinary bladder cancer. Theranostics 2020 (PMID 32929335) | Advances in bladder cancer biology and therapy. Nature reviews. Cancer 2020 (PMID 33268841) | Subtype-associated epigenomic landscape and 3D genome structure in bladder cancer. Genome biology 2021 (PMID 33858483)
Tissue: Bladder
Condition: Bladder Cancer

Marker genes (18):
- CYP2J2 (cytochrome P450 family 2 subfamily J member 2): review (PMID 32929335)
- ERBB2 (erb-b2 receptor tyrosine kinase 2): review (PMID 32929335)
- ERBB3 (erb-b2 receptor tyrosine kinase 3): experiment (PMID 33858483); review (PMID 32929335)
- FABP4 (fatty acid binding protein 4): experiment (PMID 33858483)
- FGFR3 (fibroblast growth factor receptor 3): review (PMID 32929335)
- FOXA1 (forkhead box A1): experiment (PMID 33858483); review (PMID 32929335, 33268841)
- GATA3 (GATA binding protein 3): review (PMID 32929335, 33268841)
- GPX2 (glutathione peroxidase 2): experiment (PMID 33858483); review (PMID 32929335)
- KRT18 (keratin 18): review (PMID 32929335)
- KRT19 (keratin 19): experiment (PMID 33858483); review (PMID 32929335)
- KRT20 (keratin 20): review (PMID 32929335)
- KRT7 (keratin 7): review (PMID 32929335)
- KRT8 (keratin 8): review (PMID 32929335)
- PPARG (peroxisome proliferator activated receptor gamma): review (PMID 32929335)
- UPK1A (uroplakin 1A): review (PMID 32929335)
- UPK2 (uroplakin 2): review (PMID 32929335)
- uroplakins: review (PMID 33268841)
- XBP1 (X-box binding protein 1): review (PMID 32929335)
